# ULK3

Organism: Homo sapiens
Source: Harmonizome dataset Pathway Commons Protein-Protein Interactions
Set type: interacting protein
Association: protein-protein associations from low-throughput or high-throughput protein-protein interaction data
Measurement: association by data aggregation

unc-51 like kinase 3.  (NCBI Entrez Gene Database, 25989)

Genes (1025):
SUB1, LGALS3BP, ZWINT, EHD1, RPS29, AP3D1, SNX12, G3BP1, RHOT2, HSPA5, ATM, RIF1, TAOK1, STX12, PKN1, ATF2, RPS9, PLS1, ATP6V1H, STX4, RAB5C, RPL22, SCARB2, SNX13, EIF2B1,
PLIN3, SRC, NOP2, HSPA9, MLEC, RPL19, DGKK, PLEC, EPB41L2, GLYR1, HNRNPU, CDK4, LAMP1, AIDA, TLN1, GOPC, PSMD1, SLC25A33, NQO2, XPOT, SYNJ2BP, PSMC6, SPR, DOCK5, SNX3,
GAPDH, PRKACA, ZFYVE1, COPB2, RPL7A, IPCEF1, PIM1, HDAC1, ATP5F1A, LARP4B, TRRAP, H4C6, CTNND1, TMED10, YBEY, EPHA7, DYNC1I2, RPL23A, NCK2, ATP6V1E1, CAMK2G, COMMD3, VPS18, SEC61B, MET,
STK16, ARG1, PSMA4, CACYBP, MLLT1, SCAMP1, RTN3, SPECC1L, LARP1, S100A9, SNX2, RARS1, BIN1, KRT15, HRNR, VPS25, EIF3H, ATP6V1C1, DOCK6, PPP1CB, EIF3J, RAB11B, BLK, TP53BP1, IPO7,
SHC1, RAB5B, ACOT11, KPNB1, SNRPB2, FASN, PDHA1, GEMIN5, STOML2, EXOC2, LRP10, VPS26A, NTRK1, VTI1A, SEPTIN10, RAP1GDS1, EIF3G, BAZ1A, GOLIM4, SNRNP40, SNRPE, KRT5, PRKAA1, CSNK1E, USH1C,
ANXA7, BCAP31, QARS, ILF3, RAD50, RPS7, ANXA9, MYO7B, VAV2, RAB1A, HSP90AB1, GIGYF2, PSMC5, TRIM24, ZWILCH, PRKAG2, CDK3, MAP4K5, RPN2, STX3, ATR, RAC1, BRAF, RRBP1, ARF1,
PSMC3, EIF2AK1, SCFD2, SNPH, SNX5, ANXA6, TTN, PPM1A, IQGAP3, CKAP4, MAP2K4, WASHC2A, CDC37, CSNK1A1, CCND1, CISD2, VAC14, SPTBN1, ATG5, RPS11, RAP1A, TGFBR1, CHLSN, DCTPP1, NUP50,
RANBP2, EXOC8, RBMX, MNAT1, NUCLEOLIN, DDX5, OSBP, CDK2, NRAS, SRP9, ALDH3A2, TNK2, PIGK, PPP2CA, PDE4A, RBBP7, GPRC5A, RPL13, TAOK3, ACTN4, KRT80, PSMD11, DIAPH1, ATP6V1C2, HNRNPA1,
PRKCB, SRRM2, SWAP70, SKP1, GBF1, RPL14, HCFC1, RAB17, RPS6KA4, BAZ1B, XPO4, PTPN18, ANP32A, CLTC, PITPNA, ACVR1B, DNAJC13, MAD2L1, MATR3, PFKP, EEA1, INSR, CLTA, CCT4, AP2B1,
MAPK3, ATP5F1B, AGRN, RPLP1, USE1, KLC4, SEC61A1, DHX9, RAB2A, UNC93B1, LSM14A, MARK4, COG3, MOSPD2, VTA1, ATP6V0D1, AURKB, MAP4K2, KIF4A, VPS33B, LIMA1, TUBB4B, PITPNB, PRKAR2A, IGF2BP1,
CSNK1A1L, FRK, DUSP3, ECSIT, DNM2, KIF20B, TRAPPC3, FGFR1, PHKG2, CAMK2D, VPS4B, RALA, ERGIC3, RAB9A, SEPTIN9, PLEK2, CCNH, PPP5C, IARS1, PLEKHF2, CHP1, PDS5B, DYNC1LI2, TMED9, PKN2,
RPS6KA2, PLA2G4A, FLG2, PRKAA2, DHX15, ARAP1, RPL8, EEF1G, SF3B4, PIK3R1, KRT1, PTPN1, CSK, MAP3K2, LAMB2, CDK9, KRT9, BET1, COPB1, KRT77, ACTL6A, TXLNG, HSPD1, STX18, THOC2,
RPS23, WEE1, TNPO1, ATP6V1B2, RIPK2, PGAM5, RPS20, WDR82, MARS1, PSMC2, CCT7, FUS, NUAK1, FGD4, ARL1, DLAT, RPS16, CSNK2A2, RAB18, EPS8, RASL11A, RAB7A, MAP1B, KIF5B, SYNCRIP,
AFF4, AP2A1, PTK2B, ARHGEF10L, IDS, MAP2K2, ILKAP, CANX, SF3B2, NONO, DDOST, RAB19, PLEKHG3, CSNK1G1, PRKCA, MARK2, PRKCD, GDI2, ATP6V1D, PRKCSH, SERBP1, HNRNPUL1, ANXA1, EIF2B3, STX16,
UBC, VPS16, PSMD13, YBX1, EIF3I, RPS10, MYOF, FLNB, PDCD4, EPHB3, RPL15, GRAMD1A, TUBB3, EFTUD2, HTT, INPPL1, SNX1, ENO1, PLA2G4B, PRKAG1, CCDC50, PRKAB1, PSEN1, USP8, RPL12,
PSMD12, MAPK6, ILF2, HNRNPAB, PLEKHA5, GOSR1, ABL2, RPL10, YES1, MVP, CSNK2B, DDB1, TAP1, HNRNPK, HSPA1B, HNRNPA3, TAGLN2, EIF3L, EWSR1, HNRNPDL, GFPT1, STAMBPL1, IKBKE, DDR1, STEAP3,
AKT1S1, VIPAS39, SNRPD2, SLK, ACVR2A, RPL27, SF3B1, FLOT1, KRT18, LMO7, TNIK, AURKA, PDIA4, DCTN3, RABL6, MRE11, MSH6, CHMP1B, CALCOCO2, RIMS1, SCFD1, DDX21, SNRPD3, RPL5, ANAPC5,
ANXA3, NSMCE3, SMAD2, DSP, LYZ, RPL4, EPHB4, RPS13, HTATSF1, CAD, NSUN2, TEC, EPPK1, ABCD3, RPS2, CDIPT, EPHB2, SRP14, ECPAS, LGMN, ADAM10, SCAMP2, PRPF19, AAK1, ACOX3,
EXOC3, GYS1, ANXA4, SIK3, RPL10A, RAB13, SMAD4, PSMA7, SRPK1, KARS1, TNFAIP8, GAPVD1, CSE1L, PLK4, RPL3, PSMC4, TANK, MARK3, EIF3F, CDK13, CASK, RPL6, ARL2, CAMKK2, CALR,
ALB, FRMPD3, UCHL3, PIK3C2A, RAB10, ALPK3, LIN7C, HIPK1, ACTB, STAT1, DSC1, HNRNPF, ADRM1, EGFR, ALYREF, ATP6V1G1, MAPK8IP3, SYNE2, RAP2B, TYK2, RPS19, DYNC1H1, GSK3A, TRAPPC4, CCNT1,
KRT10, PRKD2, VPS33A, MAP2K1, USP9X, KRT2, EXOC4, PIN1, MAPK10, HNRNPA2B1, RPS3, NPM1, FGR, TRIM28, CFL1, FER, SIGMAR1, GANAB, ABL1, CDK7, SPEG, DCD, KRT6A, XRN2, SCP2,
KRT14, EIF2B4, GNAI1, RPL31, CHD3, YWHAE, AIMP2, YWHAQ, RAB5A, ACOT8, CAPRIN1, HDAC6, ATP6V0C, MTOR, JAK2, ARL8A, GEMIN4, CPNE3, HNRNPC, TXLNA, GAK, RPN1, AGK, AP1M2, EIF2D,
HNRNPUL2, HSPA4, ANXA5, EIF3D, RACK1, PDPK1, TNK1, SF3B3, SQSTM1, SEC22B, UHRF1, SMC3, SLC30A9, PDCD6, KRT13, RPS14, RANBP17, TOM1, PPP4R3A, PTK2, RPS4X, EXOC7, IQGAP2, ERLIN1, SURF4,
SFPQ, PSMD2, ALDOA, HEBP1, ELAVL1, SEPTIN7, SEL1L, SACM1L, CHMP5, CDC5L, PTK6, ANXA11, SACK1H, SEPTIN14, OSBPL10, FBXO22, MAP3K3, PAK4, HMGB1, MAPK15, COPA, HACD3, ARL6IP1, ATP6V1A, ATAD3B,
H1-1, KRT73, NEK11, SPTAN1, TFG, BRD4, PPL, RPS21, RPS18, CDK5, PRKCQ, CLK1, PSMD4, RUVBL2, DIDO1, NAP1L1, SNRPA1, HSP90B1, ARHGAP35, EPHB1, VPS35, TUBA1B, PSMD3, PSMB4, RBX1,
AP2M1, LMNA, POLR1A, HSPB1, LIMK1, POLR1C, GRIPAP1, CHMP2A, TMED2, EHD4, RAB8A, DOCK1, XPO7, LRCH4, ARCN1, SNX14, RAB14, XRCC6, PSMA6, TMX1, CENPV, SMARCA4, TLN2, ACAP2, MAPKAPK3,
PIP4K2C, STXBP2, CSNK1G3, BLOC1S5, RPS6KA1, RPL35A, ATG7, RAB35, EIF3B, RAB23, FLNA, SNAP23, CDC42BPA, RAPGEF4, IQGAP1, CSNK1G2, DCTN2, FAM120A, CDC42, MDN1, ITGB4, VAMP8, DYNC1LI1, PRMT1, KRT7,
MYL6, PHB1, STARD10, CKAP5, PKMYT1, ARFGEF2, SSB, RPL23, ATP2A2, RABEP1, STRAP, DYNLL1, STK33, ROCK2, EXOC5, DARS1, SYK, PPIA, RPL37A, GRB2, MTREX, CDK1, RSU1, CNPY3, SMC4,
RPL7, ANAPC7, PABPC4, RPS6KA5, UPF1, DGKQ, HNRNPM, BMP2K, HSD17B4, KLC2, SEC16A, EIF3E, PRKCG, NUMA1, GNA11, AZI2, DOK1, NLK, RANBP1, EZR, LGR5, KRT6B, ELMO3, RPS24, ARHGAP8,
TNFRSF14, RPS6KA6, AHNAK, PPP1R7, PPP1R9B, NUDC, CAMK2A, DDX20, PRDX1, FES, MYH9, COPG1, KIFC1, RPL13A, DNMBP, PRAF2, DST, SEPTIN8, TJP1, HNRNPH1, HNRNPR, GNAI2, RPLP0, KRT8, CCT6A,
DLST, HLA-C, STAM, PIK3C2B, EIF2B2, MAP3K11, ACACA, EIF3A, SEC23A, NEK9, PPP1CA, TBC1D4, LARS1, EIF2B5, CNN2, STARD5, WASF2, TBK1, GAA, GTF2I, PDS5A, SCAMP3, MAP3K4, MCM2, RINT1,
PDHB, FYN, BCR, RPL30, TMEM94, RHOA, RACGAP1, CCT3, NRBP1, AIMP1, PRKDC, ARF4, TGM3, TCP1, VPS51, GOLGB1, RPS28, TUBA1C, MAPRE1, GOLPH3, RPL24, AHRR, TUBB, VCP, VAPB,
GNL3, UBA52, EPS8L2, TAP2, RPL17, SGK1, SERPINB12, TESK2, IGF1R, MELK, COG4, STK10, ADAM28, MAPK1, VPS29, MAPK7, HNRNPD, PLEKHA2, STX5, IGF2BP3, BLOC1S6, VAMP3, RPS6, RPS25, IST1,
RPL27A, SIK2, RPS26, RABL3, VAPA, C2CD5, CPNE1, CHD4, COQ8A, PTBP1, STK4, LIMK2, RAB6A, CCT2, PSMA2, PRPF4, UTRN, PTP4A1, SMC1A, RAB43, SF3A1, TPX2, STXBP3, PKN3, KIF1A,
ADCK1, PSMC1, VAMP7, RPS27, RALB, TBKBP1, CSNK2A1, GOSR2, SNX4, YWHAG, NCAPG, STAU1, TJP2, KIT, PLEKHH1, RHEB, SFT2D3, ANKRD11, RMND1, TM9SF1, KRT4, RSF1, VPS37B, KLB, APOB,
CAVIN1, URGCP, ASPSCR1, DYRK1A, RPS5, GNAS, RANGAP1, RPS8, FNBP1L, HNRNPL, XPO1, VASP, ZFPL1, TFRC, ERLIN2, DNAJC10, PUF60, SGK3, RRAS2, PDCD6IP, HCK, BMPR1A, JAK1, RPL18A, VPS4A,
RPS12, CAB39, CADPS2, FRYL, SHB, RAB33B, ACVR1, TP53BP2, YWHAZ, SEPTIN2, ATP5F1C, STK3, EEF1D, MAPK9, KRT17, TUBA4A, KRT16, TPR, CHMP1A, EPHA2, BCCIP, SACK1A, SEPTIN11, EPS8L3, CDC42BPB,
RAB21, ANXA2, PRKAB2, DOK2, ZNF326, BRD3, RPS6KA3, ARAF, ADK, PABPC1, SEC31A, NSF, PSMB1, EXOC6, RHOT1, PLEKHA7, CAMK1D, DCK, EXOSC10, ABR, RAN, S100A8, NAT10, SNRNP200, EIF3C,
STAT3, JUP, HGS, NIBAN2, SGPL1, EPRS1, KRT19, RAB3GAP1, STX17, GNB1, MYBBP1A, PHB2, CSNK1D, KTN1, BCAP29, COL8A1, ZW10, HSPA8, STAG1, SMC2, PRPF6, RPL11, PRPF8, HSP90AA1, MAPK14,
RPS3A, SDF4, MAP2K3, GSN, RPSA, SNF8, VPS36, AP1G1, GNAI3, RUVBL1, HSPH1, CDK12, NIP7, EIF4G1, PKM, VPS28, CAT, ACOX1, NAPG, KLC1, ACVR2B, SAR1A, KIF2A, EPHA5, CAMK2B,
LYN, EIF2AK4, RPL18, MAPK8, PLK1, GOLGA2, GRWD1, CTNNB1, DSG1, COPZ1, HOOK1, GSK3B, COPE, KRT78, FLII, GCN1, EEF2, ASAH1, ERGIC1, MARK1, BTK, RABAC1, RPS15A, EXOC1, WASL

Link: http://www.ncbi.nlm.nih.gov/gene/25989
